Organism: Escherichia coli K-12
Source: Gene Ontology annotations
Aspect: biological process
Further genes annotated only to more specific terms: 303
Evidence codes: IEA electronic annotation; IMP mutant phenotype

Genes annotated directly (3):
- gpp (guanosine-5'-triphosphate,3'-diphosphate phosphatase): acts upstream of or within, IMP PMID:372753 | involved in, IEA
- ppx (exopolyphosphatase): involved in, IEA
- pssA (phosphatidylserine synthase): involved in, IEA

GO term: phosphorus metabolic process
The chemical reactions and pathways involving the nonmetallic element phosphorus or compounds that contain phosphorus.
Identifier: GO:0006793
Synonyms: phosphorus metabolism
Parent terms: is a metabolic process
Child terms with annotated genes: polyphosphate metabolic process (2); nucleoside triphosphate metabolic process (31); deoxyribonucleoside diphosphate biosynthetic process (3); deoxyribonucleoside diphosphate catabolic process (1); organic phosphonate metabolic process (9); organophosphate metabolic process (296)
